GO term: maintenance of Golgi location
Species: Homo sapiens
Database: Gene Ontology annotations
Description: Any process in which the Golgi is maintained in a specific location within a cell and prevented from moving elsewhere.
Identifier: GO:0051684
Synonyms: maintenance of Golgi apparatus localization; maintenance of Golgi body localization
Parent terms: is a Golgi localization; is a maintenance of organelle location
Aspect: biological process
Evidence codes: IBA biological aspect of ancestor; IMP mutant phenotype

Genes annotated directly (3):
- TBCCD1 (TBCC domain containing 1): involved in, IMP PMID:20168327; IBA
- UVRAG (UV radiation resistance associated): involved in, IMP PMID:24056303
- ARHGAP21 (Rho GTPase activating protein 21): involved in, IMP PMID:20525016
